Set: MP:0004950 abnormal brain vasculature morphology
Species: Mus musculus
Database: Enrichr library MGI Mammalian Phenotype 2017
Set type: genes associated with a phenotype

Genes (31):
- Adam17 (a disintegrin and metallopeptidase domain 17)
- Adgra2 (adhesion G protein-coupled receptor A2)
- Aggf1 (angiogenic factor with G patch and FHA domains 1)
- Amot (angiomotin)
- Arap3 (ArfGAP with RhoGAP domain, ankyrin repeat and PH domain 3)
- Cav1 (caveolin 1, caveolae protein)
- Cc2d1a (coiled-coil and C2 domain containing 1A)
- Ccm2 (cerebral cavernous malformation 2)
- Clec1b (C-type lectin domain family 1, member b)
- En1 (engrailed 1)
- Fbxw7 (F-box and WD-40 domain protein 7)
- Flnb (filamin, beta)
- Fzd4 (frizzled class receptor 4)
- Itgb8 (integrin beta 8)
- Kidins220 (kinase D-interacting substrate 220)
- Lif (leukemia inhibitory factor)
- Llgl1 (LLGL1 scribble cell polarity complex component)
- Myh9 (myosin, heavy polypeptide 9, non-muscle)
- Ndp (Norrie disease (pseudoglioma) (human))
- Ndufs4 (NADH:ubiquinone oxidoreductase core subunit S4)
- Nrp1 (neuropilin 1)
- Otulin (OTU deubiquitinase with linear linkage specificity)
- Pik3ca (phosphatidylinositol-4,5-bisphosphate 3-kinase catalytic subunit alpha)
- Pkd1 (polycystin 1, transient receptor potential channel interacting)
- Pros1 (protein S (alpha))
- Pten (phosphatase and tensin homolog)
- Rapgef1 (Rap guanine nucleotide exchange factor (GEF) 1)
- Syk (spleen tyrosine kinase)
- Tnfrsf21 (tumor necrosis factor receptor superfamily, member 21)
- Vegfa (vascular endothelial growth factor A)
- Wnk1 (WNK lysine deficient protein kinase 1)
